Disease: Cone-Rod Dystrophy and Hearing Loss 2
Species: Rattus norvegicus
Database: Rat Genome Database disease ontology annotations
Description: Cone-rod dystrophy and hearing loss-2 (CRDHL2) is characterized by retinal dystrophy, with photophobia and progressive reduction in visual acuity, associated with sensorineural hearing loss. CRDHL2 is caused by homozygous or compound heterozygous mutation in the CEP250 gene on chromosome 20q11.(OMIM)
Identifier: DOID:9008509
Synonyms: CEP250-RELATED CONDITION; CEP250-RELATED DISORDERS; CRDHL2
Parent terms: is a Cone-Rod Dystrophy and Hearing Loss
Evidence codes: ISO sequence orthology

Genes annotated directly (1):
- Cep250 (centrosomal protein 250): ISO from OMIM; ISO from ClinVar PMID:16199547
